Set: interferon
Species: Homo sapiens
Database: Harmonizome dataset Phosphosite Textmining Biological Term Annotations
Set type: biological term
Association: protein-biological term associations by occurrence of biological term in abstracts of publications describing phosphosite on protein
Measurement: association by text-mining

Genes (97):
- AKT1 (AKT serine/threonine kinase 1)
- ATF1 (activating transcription factor 1)
- CAPN2 (calpain 2)
- CEBPB (CCAAT enhancer binding protein beta)
- CIITA (class II major histocompatibility complex transactivator)
- CREB1 (cAMP responsive element binding protein 1)
- CSF1R (colony stimulating factor 1 receptor)
- CTNNB1 (catenin beta 1)
- EIF2AK2 (eukaryotic translation initiation factor 2 alpha kinase 2)
- EIF2S1 (eukaryotic translation initiation factor 2 subunit alpha)
- EIF4E (eukaryotic translation initiation factor 4E)
- EIF4EBP1 (eukaryotic translation initiation factor 4E binding protein 1)
- ELK1 (ETS transcription factor ELK1)
- EPRS1 (glutamyl-prolyl-tRNA synthetase 1)
- FOXP3 (forkhead box P3)
- GSK3B (glycogen synthase kinase 3 beta)
- H3C1 (H3 clustered histone 1)
- HAVCR2 (hepatitis A virus cellular receptor 2)
- HOXA10 (homeobox A10)
- IDO1 (indoleamine 2,3-dioxygenase 1)
- IFIH1 (interferon induced with helicase C domain 1)
- IFNAR1 (interferon alpha and beta receptor subunit 1)
- IFNAR2 (interferon alpha and beta receptor subunit 2)
- IFNGR1 (interferon gamma receptor 1)
- IKBKB (inhibitor of nuclear factor kappa B kinase subunit beta)
- IL6ST (interleukin 6 cytokine family signal transducer)
- IP6K2 (inositol hexakisphosphate kinase 2)
- IRF1 (interferon regulatory factor 1)
- IRF2 (interferon regulatory factor 2)
- IRF2BP2 (interferon regulatory factor 2 binding protein 2)
- IRF3 (interferon regulatory factor 3)
- IRF4 (interferon regulatory factor 4)
- IRF5 (interferon regulatory factor 5)
- IRF7 (interferon regulatory factor 7)
- IRF8 (interferon regulatory factor 8)
- JAK1 (Janus kinase 1)
- JAK2 (Janus kinase 2)
- JUN (Jun proto-oncogene, AP-1 transcription factor subunit)
- LAT (linker for activation of T cells)
- LCK (LCK proto-oncogene, Src family tyrosine kinase)
- LCP2 (lymphocyte cytosolic protein 2)
- LRP6 (LDL receptor related protein 6)
- MAP3K5 (mitogen-activated protein kinase kinase kinase 5)
- MAP3K7 (mitogen-activated protein kinase kinase kinase 7)
- MAPK1 (mitogen-activated protein kinase 1)
- MAPK14 (mitogen-activated protein kinase 14)
- MAPK3 (mitogen-activated protein kinase 3)
- MAPK8 (mitogen-activated protein kinase 8)
- MAPK9 (mitogen-activated protein kinase 9)
- MED1 (mediator complex subunit 1)
- MTOR (mechanistic target of rapamycin kinase)
- NCOA2 (nuclear receptor coactivator 2)
- NFKBIA (NFKB inhibitor alpha)
- NTRK2 (neurotrophic receptor tyrosine kinase 2)
- OPTN (optineurin)
- PAK1 (p21 (RAC1) activated kinase 1)
- PELI1 (pellino E3 ubiquitin protein ligase 1)
- PLCB3 (phospholipase C beta 3)
- POLR2A (RNA polymerase II subunit A)
- PPARG (peroxisome proliferator activated receptor gamma)
- PPP1CA (protein phosphatase 1 catalytic subunit alpha)
- PPP2CA (protein phosphatase 2 catalytic subunit alpha)
- PRKCD (protein kinase C delta)
- PRKCE (protein kinase C epsilon)
- PRKRA (protein activator of interferon induced protein kinase EIF2AK2)
- PTPN11 (protein tyrosine phosphatase non-receptor type 11)
- RAF1 (Raf-1 proto-oncogene, serine/threonine kinase)
- RB1 (RB transcriptional corepressor 1)
- RELA (RELA proto-oncogene, NF-kB subunit)
- RIGI (RNA sensor RIG-I)
- RPL13A (ribosomal protein L13a)
- RPS6KA5 (ribosomal protein S6 kinase A5)
- RPS6KB1 (ribosomal protein S6 kinase B1)
- SAMHD1 (SAM and HD domain containing deoxynucleoside triphosphate triphosphohydrolase 1)
- SH2B1 (SH2B adaptor protein 1)
- SIKE1 (suppressor of IKBKE 1)
- SMAD2 (SMAD family member 2)
- SPI1 (Spi-1 proto-oncogene)
- SRC (SRC proto-oncogene, non-receptor tyrosine kinase)
- STAT1 (signal transducer and activator of transcription 1)
- STAT2 (signal transducer and activator of transcription 2)
- STAT3 (signal transducer and activator of transcription 3)
- STAT4 (signal transducer and activator of transcription 4)
- STAT5A (signal transducer and activator of transcription 5A)
- STAT5B (signal transducer and activator of transcription 5B)
- STAT6 (signal transducer and activator of transcription 6)
- STING1 (stimulator of interferon response cGAMP interactor 1)
- TBK1 (TANK binding kinase 1)
- TBX21 (T-box transcription factor 21)
- TLR3 (toll like receptor 3)
- TP53 (tumor protein p53)
- TRIM21 (tripartite motif containing 21)
- TXK (TXK tyrosine kinase)
- TYK2 (tyrosine kinase 2)
- VAV1 (vav guanine nucleotide exchange factor 1)
- VIM (vimentin)
- ZAP70 (zeta chain of T cell receptor associated protein kinase 70)
